Pelizaeus-Merzbacher-like disease
Homo sapiens, Orphanet rare diseases and associated genes

Pelizaeus-Merzbacher like disease (PMLD) is an autosomal recessive leukodystrophy sharing identical clinical and radiological features as X-linked Pelizaeus-Merzbacher disease (PMD).

Identifier: ORPHA:280270
Parent terms: is a Leukodystrophy
Child terms with annotated genes: Pelizaeus-Merzbacher-like disease due to GJC2 mutation (1); Pelizaeus-Merzbacher-like disease due to HSPD1 mutation (1); Pelizaeus-Merzbacher-like disease due to AIMP1 mutation (1)

Associated genes (1):
- MAL (mal, T cell differentiation protein (MAL blood group)): disease-causing germline mutation(s), PMID:35217805

Further genes annotated to more specific terms (3):
- AIMP1 (aminoacyl tRNA synthetase complex interacting multifunctional protein 1)
- GJC2 (gap junction protein gamma 2)
- HSPD1 (heat shock protein family D (Hsp60) member 1)
